Organism: Homo sapiens
Source: Harmonizome dataset HMDB Metabolites of Enzymes
Set type: metabolite
Association: protein-metabolite associations by manual literature curation
Measurement: association by literature curation

Genes (34):
CETP, CPT1B, LIPG, LIPF, PNLIPRP2, MOGAT3, PNPLA3, APOA1, MOGAT2, MGLL, CD36, CEL, APOC3, LIPA, MTTP, APOA5, PLB1, P4HB, CPT2, APOE, MOGAT1, CES1, DGAT1, LIPE, CPT1A,
PNLIP, APOB, APOA4, SLC27A1, DGAT2, PNPLA4, LPL, LIPC, PNLIPRP1

Gene set: TG(18:3(9Z,12Z,15Z)/18:1(9Z)/20:4(8Z,11Z,14Z,17Z))
Link: http://www.hmdb.ca/metabolites/HMDB55220
